Organism: Mus musculus
Source: miEAA, GO Annotations indirect mature

microRNAs (44):
- mmu-miR-211-5p
- mmu-miR-3097-5p
- mmu-miR-376b-3p
- mmu-miR-466p-5p
- mmu-miR-466a-5p
- mmu-miR-466e-3p
- mmu-miR-297b-5p
- mmu-miR-466m-3p
- mmu-miR-466l-5p
- mmu-miR-669f-3p
- mmu-miR-188-5p
- mmu-miR-204-5p
- mmu-miR-3103-3p
- mmu-let-7e-5p
- mmu-miR-466a-3p
- mmu-miR-1b-5p
- mmu-miR-148a-3p
- mmu-miR-1187
- mmu-miR-27a-3p
- mmu-miR-362-3p
- mmu-miR-466f-3p
- mmu-miR-466i-5p
- mmu-miR-466o-3p
- mmu-miR-466c-3p
- mmu-miR-467f
- mmu-miR-466p-3p
- mmu-miR-182-5p
- mmu-miR-425-5p
- mmu-miR-297a-5p
- mmu-miR-466d-3p
- mmu-miR-692
- mmu-miR-466b-3p
- mmu-miR-466d-5p
- mmu-miR-329-3p
- mmu-miR-466e-5p
- mmu-miR-210-3p
- mmu-miR-467g
- mmu-miR-466i-3p
- mmu-miR-466k
- mmu-miR-203-3p
- mmu-miR-297b-3p
- mmu-miR-1198-5p
- mmu-miR-511-3p
- mmu-miR-297c-5p

microRNA set: interleukin-10 production (GO:0032613)
